# Wiz (widely-interspaced zinc finger motifs)

Organism: Mus musculus
Source: TransmiR v3, ChIP-seq

Level 1: binding at a predicted promoter (309):
mmu-let-7f-2 mmu-let-7i mmu-let-7k mmu-mir-101a mmu-mir-101c mmu-mir-1199 mmu-mir-12178 mmu-mir-12180 mmu-mir-12184 mmu-mir-12186 mmu-mir-12187 mmu-mir-12188 mmu-mir-12191 mmu-mir-12192 mmu-mir-12193 mmu-mir-12194 mmu-mir-12197 mmu-mir-12199 mmu-mir-12200 mmu-mir-12201 mmu-mir-12202 mmu-mir-12205 mmu-mir-12206 mmu-mir-1231 mmu-mir-124-2
mmu-mir-1249 mmu-mir-124b mmu-mir-1258 mmu-mir-125b-1 mmu-mir-125b-2 mmu-mir-126a mmu-mir-126b mmu-mir-1271 mmu-mir-128-2 mmu-mir-130b mmu-mir-132 mmu-mir-135b mmu-mir-136 mmu-mir-138-2 mmu-mir-140 mmu-mir-142b mmu-mir-143 mmu-mir-145a mmu-mir-146b mmu-mir-149 mmu-mir-151 mmu-mir-182 mmu-mir-183 mmu-mir-185 mmu-mir-187
mmu-mir-1894 mmu-mir-1895 mmu-mir-1901 mmu-mir-1902 mmu-mir-1903 mmu-mir-1905 mmu-mir-1906-1 mmu-mir-190b mmu-mir-192 mmu-mir-1928 mmu-mir-1932 mmu-mir-193b mmu-mir-194-2 mmu-mir-1941 mmu-mir-1942 mmu-mir-1945 mmu-mir-1946b mmu-mir-1950 mmu-mir-1956 mmu-mir-195a mmu-mir-1963 mmu-mir-196a-1 mmu-mir-1970b mmu-mir-1970c mmu-mir-203
mmu-mir-204 mmu-mir-212 mmu-mir-218-1 mmu-mir-218-2 mmu-mir-219a-1 mmu-mir-21a mmu-mir-21c mmu-mir-22 mmu-mir-23a mmu-mir-24-2 mmu-mir-26b mmu-mir-27a mmu-mir-2861 mmu-mir-290b mmu-mir-292b mmu-mir-297a-2 mmu-mir-297a-3 mmu-mir-297a-4 mmu-mir-297b mmu-mir-297c mmu-mir-301b mmu-mir-3057 mmu-mir-3065 mmu-mir-3067 mmu-mir-3073b
mmu-mir-3074-2 mmu-mir-3075 mmu-mir-3083b mmu-mir-3085 mmu-mir-3086 mmu-mir-3099 mmu-mir-3102 mmu-mir-3104 mmu-mir-3106 mmu-mir-3113 mmu-mir-330 mmu-mir-338 mmu-mir-342 mmu-mir-3473c mmu-mir-3473f mmu-mir-3620 mmu-mir-365-1 mmu-mir-375 mmu-mir-3960 mmu-mir-3962 mmu-mir-432 mmu-mir-434 mmu-mir-449a mmu-mir-449b mmu-mir-449c
mmu-mir-466a mmu-mir-466b-1 mmu-mir-466b-2 mmu-mir-466b-3 mmu-mir-466b-4 mmu-mir-466b-5 mmu-mir-466b-6 mmu-mir-466b-7 mmu-mir-466b-8 mmu-mir-466c-1 mmu-mir-466c-2 mmu-mir-466c-3 mmu-mir-466d mmu-mir-466e mmu-mir-466f-1 mmu-mir-466f-2 mmu-mir-466f-3 mmu-mir-466f-4 mmu-mir-466g mmu-mir-466h mmu-mir-466i mmu-mir-466l mmu-mir-466m mmu-mir-466n mmu-mir-466o
mmu-mir-466p mmu-mir-467a-1 mmu-mir-467a-10 mmu-mir-467a-2 mmu-mir-467a-3 mmu-mir-467a-4 mmu-mir-467a-5 mmu-mir-467a-6 mmu-mir-467a-7 mmu-mir-467a-8 mmu-mir-467a-9 mmu-mir-467b mmu-mir-467c mmu-mir-467d mmu-mir-467e mmu-mir-484 mmu-mir-486a mmu-mir-488 mmu-mir-497a mmu-mir-497b mmu-mir-499 mmu-mir-504 mmu-mir-505 mmu-mir-5104b mmu-mir-5106
mmu-mir-5112 mmu-mir-5119 mmu-mir-5124a mmu-mir-5135 mmu-mir-5136 mmu-mir-5615-1 mmu-mir-5615-2 mmu-mir-5616 mmu-mir-5620 mmu-mir-5626 mmu-mir-5627 mmu-mir-592 mmu-mir-615 mmu-mir-6236 mmu-mir-6347 mmu-mir-6352 mmu-mir-6372 mmu-mir-6376 mmu-mir-6380 mmu-mir-6385 mmu-mir-6405 mmu-mir-6409 mmu-mir-6414 mmu-mir-6537 mmu-mir-6546
mmu-mir-669a-1 mmu-mir-669a-10 mmu-mir-669a-11 mmu-mir-669a-12 mmu-mir-669a-2 mmu-mir-669a-3 mmu-mir-669a-4 mmu-mir-669a-5 mmu-mir-669a-6 mmu-mir-669a-7 mmu-mir-669a-8 mmu-mir-669a-9 mmu-mir-669b mmu-mir-669c mmu-mir-669d mmu-mir-669d-2 mmu-mir-669e mmu-mir-669f mmu-mir-669g mmu-mir-669h mmu-mir-669i mmu-mir-669j mmu-mir-669k mmu-mir-669l mmu-mir-669m-1
mmu-mir-669m-2 mmu-mir-669o mmu-mir-669p-1 mmu-mir-669p-2 mmu-mir-672 mmu-mir-674 mmu-mir-675 mmu-mir-684-1 mmu-mir-688 mmu-mir-6896 mmu-mir-6906 mmu-mir-6909 mmu-mir-691 mmu-mir-6917 mmu-mir-6921 mmu-mir-6922 mmu-mir-6927 mmu-mir-6940 mmu-mir-695 mmu-mir-6956 mmu-mir-6973b mmu-mir-6977 mmu-mir-6990 mmu-mir-6995 mmu-mir-7004
mmu-mir-7005 mmu-mir-7006 mmu-mir-7012 mmu-mir-7025 mmu-mir-7033 mmu-mir-7035 mmu-mir-7044 mmu-mir-7047 mmu-mir-7048 mmu-mir-7055 mmu-mir-7057 mmu-mir-7059 mmu-mir-7062 mmu-mir-7066 mmu-mir-707 mmu-mir-7077 mmu-mir-7078 mmu-mir-7085 mmu-mir-7088 mmu-mir-709 mmu-mir-7091 mmu-mir-7119 mmu-mir-718 mmu-mir-7215 mmu-mir-7223
mmu-mir-7226 mmu-mir-7231 mmu-mir-7234 mmu-mir-7235 mmu-mir-7239 mmu-mir-759 mmu-mir-762 mmu-mir-7657 mmu-mir-7660 mmu-mir-7671 mmu-mir-7676-2 mmu-mir-7687 mmu-mir-7688 mmu-mir-770 mmu-mir-804 mmu-mir-8091 mmu-mir-8099-1 mmu-mir-8105 mmu-mir-8109 mmu-mir-8111 mmu-mir-8114 mmu-mir-8116 mmu-mir-8117 mmu-mir-8119 mmu-mir-8120
mmu-mir-873a mmu-mir-876 mmu-mir-9-2 mmu-mir-9-3 mmu-mir-92b mmu-mir-96 mmu-mir-98 mmu-mir-9b-1 mmu-mir-9b-3

Level 2: binding at a promoter supported by high-throughput data (416):
mmu-mir-7646, mmu-mir-5046, mmu-mir-5132, mmu-mir-3093, mmu-mir-7090, mmu-mir-153, mmu-mir-6336, mmu-mir-6967-1, mmu-mir-6945, mmu-mir-7225, mmu-mir-6916, mmu-mir-3062, mmu-mir-6997, mmu-mir-6905, mmu-mir-7651, mmu-mir-7036a, mmu-mir-455, mmu-mir-7084, mmu-mir-6902, mmu-mir-1948, mmu-mir-3081, mmu-mir-6359, mmu-mir-7024, mmu-mir-19b-1, mmu-mir-7042,
mmu-mir-124-3, mmu-mir-3068, mmu-mir-339, mmu-mir-6391, mmu-mir-210, mmu-mir-6400, mmu-mir-6998, mmu-mir-7674, mmu-mir-698, mmu-mir-6942, mmu-mir-7677, mmu-mir-5116, mmu-mir-28c, mmu-mir-340, mmu-mir-5134, mmu-mir-7665, mmu-mir-7027, mmu-mir-423, mmu-mir-6992, mmu-mir-7666, mmu-mir-7663, mmu-mir-7087, mmu-mir-7070, mmu-mir-103-1, mmu-mir-7682,
mmu-mir-1843b, mmu-mir-26a-1, mmu-mir-7067, mmu-mir-7081, mmu-mir-1931, mmu-mir-7045, mmu-mir-5121, mmu-mir-598, mmu-mir-1191a, mmu-mir-6402, mmu-mir-331, mmu-mir-681, mmu-mir-16-2, mmu-mir-6769b, mmu-mir-7015, mmu-mir-7652, mmu-mir-7051, mmu-mir-16-1, mmu-mir-760, mmu-mir-8106, mmu-mir-8095, mmu-mir-6939, mmu-mir-7016, mmu-mir-7026, mmu-mir-8104,
mmu-mir-335, mmu-mir-1958, mmu-mir-486b, mmu-mir-877, mmu-mir-344i, mmu-mir-1943, mmu-mir-6913, mmu-mir-20a, mmu-mir-1843a, mmu-mir-301a, mmu-mir-7049, mmu-mir-671, mmu-mir-30e, mmu-mir-8094, mmu-mir-7092, mmu-mir-7028, mmu-mir-6912, mmu-mir-5624, mmu-mir-7238, mmu-mir-6930, mmu-mir-7002, mmu-mir-1896, mmu-let-7d, mmu-mir-219b, mmu-mir-700,
mmu-mir-6985, mmu-mir-3060, mmu-mir-694, mmu-mir-1b, mmu-mir-879, mmu-mir-7653, mmu-mir-6937, mmu-mir-6387, mmu-mir-761, mmu-let-7g, mmu-mir-6971, mmu-mir-3066, mmu-mir-6516, mmu-mir-3064, mmu-mir-5100, mmu-mir-425, mmu-mir-1966, mmu-mir-721, mmu-mir-7669, mmu-mir-3058, mmu-mir-3077, mmu-mir-6993, mmu-mir-7089, mmu-mir-7664, mmu-mir-15a,
mmu-mir-5130, mmu-mir-1224, mmu-mir-6947, mmu-mir-8108, mmu-mir-320, mmu-mir-1951, mmu-mir-1934, mmu-mir-15b, mmu-mir-6984, mmu-mir-6335, mmu-mir-6925, mmu-mir-1967, mmu-mir-500, mmu-mir-5710, mmu-mir-7020, mmu-mir-188, mmu-mir-7670, mmu-mir-7041, mmu-mir-125a, mmu-mir-6345, mmu-mir-19a, mmu-mir-6952, mmu-mir-7219, mmu-mir-193a, mmu-mir-3473e,
mmu-mir-6989, mmu-mir-148b, mmu-mir-3076, mmu-mir-17, mmu-mir-6946, mmu-mir-6928, mmu-mir-7667, mmu-mir-7052, mmu-mir-7116, mmu-mir-3618, mmu-mir-5621, mmu-mir-5122, mmu-mir-6951, mmu-mir-6908, mmu-mir-5623, mmu-mir-6929, mmu-mir-708, mmu-mir-6910, mmu-mir-6934, mmu-mir-3103, mmu-mir-7038, mmu-mir-9769, mmu-mir-3084-2, mmu-mir-3572, mmu-mir-6968,
mmu-mir-3061, mmu-mir-8112, mmu-mir-874, mmu-mir-8118, mmu-mir-6986, mmu-mir-6975, mmu-mir-9768, mmu-mir-6920, mmu-mir-686, mmu-mir-6957, mmu-mir-3091, mmu-mir-7034, mmu-mir-7236, mmu-mir-3101, mmu-mir-6394, mmu-let-7a-2, mmu-mir-1960, mmu-mir-7227, mmu-mir-6979, mmu-mir-6931, mmu-mir-697, mmu-mir-1957a, mmu-mir-207, mmu-mir-3087, mmu-mir-7037,
mmu-mir-343, mmu-mir-3112, mmu-mir-7115, mmu-mir-139, mmu-mir-6943, mmu-mir-1938, mmu-mir-7008, mmu-mir-99b, mmu-mir-100, mmu-mir-678, mmu-mir-7212, mmu-mir-29c, mmu-mir-3535, mmu-mir-1929, mmu-mir-5101, mmu-mir-6994, mmu-mir-9-1, mmu-mir-5128, mmu-mir-7117, mmu-mir-466q, mmu-mir-532, mmu-mir-6966, mmu-mir-7046, mmu-mir-3082, mmu-mir-23b,
mmu-mir-719, mmu-mir-7079, mmu-mir-5625, mmu-mir-7658, mmu-mir-5131, mmu-mir-6915, mmu-mir-7647, mmu-mir-7017, mmu-mir-6900, mmu-mir-7661, mmu-mir-7030, mmu-mir-491, mmu-mir-7a-1, mmu-mir-6964, mmu-mir-191, mmu-mir-7071, mmu-mir-677, mmu-mir-6407, mmu-mir-7013, mmu-mir-6962, mmu-mir-30c-1, mmu-mir-7019, mmu-mir-6899, mmu-mir-6371, mmu-mir-6539,
mmu-mir-6935, mmu-mir-872, mmu-mir-7118, mmu-mir-7578, mmu-mir-3473d, mmu-mir-7065, mmu-mir-6914, mmu-mir-6399, mmu-mir-6907, mmu-mir-101b, mmu-mir-6932, mmu-mir-546, mmu-mir-1936, mmu-mir-6897, mmu-mir-30d, mmu-mir-8097, mmu-mir-1893, mmu-mir-5125, mmu-mir-3971, mmu-mir-704, mmu-mir-705, mmu-mir-1927, mmu-mir-345, mmu-mir-7023, mmu-mir-1962,
mmu-mir-7075, mmu-mir-28a, mmu-mir-31, mmu-mir-7032, mmu-let-7a-1, mmu-let-7e, mmu-mir-7654, mmu-mir-664, mmu-mir-8098, mmu-mir-30a, mmu-mir-5617, mmu-mir-6374, mmu-mir-362, mmu-mir-7054, mmu-mir-1947, mmu-mir-1982, mmu-mir-706, mmu-mir-350, mmu-mir-25, mmu-mir-6967-2, mmu-mir-7655, mmu-mir-7061, mmu-mir-7073, mmu-mir-1898, mmu-mir-128-1,
mmu-mir-8090, mmu-mir-7009, mmu-mir-33, mmu-mir-103-2, mmu-mir-147, mmu-mir-6999, mmu-mir-8092, mmu-mir-701, mmu-mir-8102, mmu-mir-692-1, mmu-mir-5618, mmu-mir-6970, mmu-mir-693, mmu-let-7f-1, mmu-mir-7036b, mmu-mir-702, mmu-mir-6926, mmu-mir-92a-1, mmu-mir-1190, mmu-mir-6976, mmu-mir-7243, mmu-mir-1949, mmu-mir-501, mmu-mir-3094, mmu-mir-1981,
mmu-mir-6403, mmu-mir-1933, mmu-mir-3084-1, mmu-mir-8100, mmu-mir-3098, mmu-mir-6987, mmu-mir-6988, mmu-mir-6933, mmu-mir-27b, mmu-mir-3569, mmu-mir-7029, mmu-mir-7021, mmu-mir-8107, mmu-mir-7672, mmu-mir-7064, mmu-mir-7031, mmu-mir-3088, mmu-mir-6938, mmu-mir-3069, mmu-mir-7053, mmu-mir-6353, mmu-mir-1306, mmu-mir-186, mmu-mir-32, mmu-mir-106b,
mmu-mir-5619, mmu-mir-18a, mmu-mir-6953, mmu-mir-6954, mmu-mir-29b-2, mmu-mir-30c-2, mmu-mir-7022, mmu-mir-3473g, mmu-mir-7060, mmu-mir-26a-2, mmu-mir-690, mmu-mir-6991, mmu-mir-107, mmu-mir-5133, mmu-mir-7063, mmu-mir-6955, mmu-mir-7b, mmu-mir-6958, mmu-mir-744, mmu-mir-3095, mmu-mir-6392, mmu-mir-6959, mmu-mir-7648, mmu-mir-7068, mmu-mir-6901,
mmu-mir-8101, mmu-mir-6418, mmu-mir-6948, mmu-mir-378a, mmu-mir-93, mmu-mir-5709, mmu-mir-7082, mmu-mir-6904, mmu-mir-1892, mmu-mir-6960, mmu-mir-7224, mmu-mir-6936, mmu-mir-7237, mmu-mir-6538, mmu-mir-1839, mmu-mir-219c, mmu-mir-6898, mmu-mir-7673, mmu-mir-1930, mmu-mir-3474, mmu-mir-24-1, mmu-mir-8103, mmu-mir-1291, mmu-mir-326, mmu-mir-5622,
mmu-mir-6941, mmu-mir-7675, mmu-mir-6965, mmu-mir-5113, mmu-mir-7662, mmu-mir-5123, mmu-mir-7659, mmu-mir-129-1, mmu-mir-7069, mmu-mir-3092, mmu-mir-687, mmu-mir-1192, mmu-mir-8093, mmu-mir-6919, mmu-mir-7650, mmu-mir-6541
